abnormal immunoglobulin transcytosis
Mus musculus, Mouse Genome Informatics, Mammalian Phenotype annotations of single-gene genotypes

any anomaly in the process of transporting immunoglobulin, via transcytosis, from one side of a cell to the other; occurs in epithelial cells and other cell types

Identifier: MP:0010223
Parent terms: is a abnormal immune system physiology

Genes whose perturbation gives this phenotype (1):
- Pigr (polymeric immunoglobulin receptor): Pigr<tm1Fejo>/Pigr<tm1Fejo> PMID:10510081; Pigr<tm1Rast>/Pigr<tm1Rast> PMID:12594279
